# Cytochrome bo3 iModulon

Organism: Escherichia coli K-12 MG1655
Source: iModulonDB, dataset precise815
Method: independent component analysis of an RNA expression compendium
Expression variance explained: 0.37%

Member genes:
- gcd (b0124): quinoprotein glucose dehydrogenase [Carbohydrate transport and metabolism]
- betA (b0311): choline dehydrogenase [Amino acid transport and metabolism]
- cyoE (b0428): heme O synthase [Coenzyme transport and metabolism]
- cyoD (b0429): cytochrome bo3 ubiquinol oxidase subunit 4 [Energy production and conversion]
- cyoC (b0430): cytochrome bo3 ubiquinol oxidase subunit 3 [Energy production and conversion]
- cyoB (b0431): cytochrome bo3 ubiquinol oxidase subunit 1 [Energy production and conversion]
- cyoA (b0432): cytochrome bo3 ubiquinol oxidase subunit 2 [Energy production and conversion]
- ylaC (b0458): putative inner membrane protein [Function unknown]
- putA (b1014): fused DNA-binding transcriptional repressor/proline dehydrogenase/1-pyrroline-5-carboxylate dehydrogenase PutA [Transcription]
- ymgG (b1172): PF13488 family protein YmgG [Function unknown]
- fumA (b1612): fumarase A [Energy production and conversion]
- mqo (b2210): malate:quinone oxidoreductase [Energy production and conversion]
- ndk (b2518): nucleoside diphosphate kinase [Nucleotide transport and metabolism]
- ubiC (b4039): chorismate lyase [Coenzyme transport and metabolism]

Category: Energy Metabolism
